heart cancer
Mus musculus, Rat Genome Database disease ontology annotations

A cardiovascular cancer located in the heart.

Identifier: DOID:117
Synonyms: cardiac cancer; cardiac cancers; heart cancers; malignant cardiac tumor; malignant neoplasm of heart
Parent terms: is a cardiovascular cancer; is a thoracic cancer; is a Heart Neoplasms
Evidence codes: IMP mutant phenotype

Genes annotated directly (3):
- H19 (H19, imprinted maternally expressed transcript): ameliorates, IMP PMID:30843379
- Mir130a (microRNA 130a): ameliorates, IMP PMID:30843379
- Mir17 (microRNA 17): ameliorates, IMP PMID:30843379
